Organism: Mus musculus
Source: miEAA, TransmiR Transcription factors precursor

microRNAs (14):
- mmu-mir-7019
- mmu-mir-6236
- mmu-mir-1945
- mmu-mir-6395
- mmu-mir-9718
- mmu-mir-5620
- mmu-mir-101c
- mmu-mir-490
- mmu-mir-9b-2
- mmu-mir-5098
- mmu-mir-6349
- mmu-mir-135b
- mmu-mir-12186
- mmu-mir-5129

microRNA set: T
